regulation of cellular component size
Danio rerio, Gene Ontology annotations

A process that modulates the size of a cellular component.

Identifier: GO:0032535
Parent terms: is a cellular component organization; is a regulation of anatomical structure size
Child terms with annotated genes: regulation of cell size (40); regulation of actin filament length (55); regulation of lysosome size (1)
Aspect: biological process
Evidence codes: IEA electronic annotation

Genes annotated directly (1):
- add1 (adducin 1 (alpha)): involved in, IEA

Further genes annotated to more specific terms (95):
- abitram (actin binding transcription modulator)
- add2 (adducin 2 (beta))
- add3b (adducin 3 (gamma) b)
- aqp11 (aquaporin 11)
- aqp4 (aquaporin 4)
- arhgap35a (Rho GTPase activating protein 35a)
- arhgap35b (Rho GTPase activating protein 35b)
- arhgap5 (Rho GTPase activating protein 5)
- baiap2a (BAR/IMD domain containing adaptor protein 2a)
- baiap2l1a (BAR/IMD domain containing adaptor protein 2 like 1a)
- baiap2l1b (BAR/IMD domain containing adaptor protein 2 like 1b)
- baiap2l2b (BAR/IMD domain containing adaptor protein 2 like 2b)
- brk1 (BRICK1 subunit of SCAR/WAVE actin nucleating complex)
- capzb (capping actin protein of muscle Z-line subunit beta)
- casp9 (caspase 9, apoptosis-related cysteine peptidase)
- cdc42ep1b (CDC42 effector protein 1b)
- cdc42ep4b (CDC42 effector protein 4b)
- cdc42ep5 (CDC42 effector protein 5)
- cdh2 (cadherin 2, type 1, N-cadherin (neuronal))
- chrna1 (cholinergic receptor nicotinic alpha 1 subunit)
- cisha (cytokine inducible SH2 containing protein a)
- clstn1 (calsyntenin 1)
- cracd (capping protein inhibiting regulator of actin dynamics)
- cyfip1 (cytoplasmic FMR1 interacting protein 1)
- cyria (CYFIP related Rac1 interactor A)
- dbnlb (drebrin like b)
- dcc (DCC netrin 1 receptor)
- dip2ba (DIP2 acetate--CoA ligase B (putative)a)
- dscamb (DS cell adhesion molecule b)
- epha4a (eph receptor A4a)
- epha4b (eph receptor A4b)
- evla (Enah/Vasp-like a)
- ext2 (exostosin glycosyltransferase 2)
- extl3 (exostosin like glycosyltransferase 3)
- fam49al (family with sequence similarity 49 member A, like)
- flii (FLII actin remodeling protein)
- gpr137ba (G protein-coupled receptor 137Ba)
- gsna (gelsolin a)
- hip1ra (huntingtin interacting protein 1 related a)
- hip1rb (huntingtin interacting protein 1 related b)
- jupa (junction plakoglobin a)
- kank1a (KN motif and ankyrin repeat domains 1a)
- kank1b (KN motif and ankyrin repeat domains 1b)
- kank2 (KN motif and ankyrin repeat domains 2)
- kank4 (KN motif and ankyrin repeat domains 4)
- kif15 (kinesin family member 15)
- l1cama (L1 cell adhesion molecule, paralog a)
- l1camb (L1 cell adhesion molecule, paralog b)
- lamtor4 (late endosomal/lysosomal adaptor, MAPK and MTOR activator 4)
- lmod1a (leiomodin 1a (smooth muscle))
- lmod1b (leiomodin 1b (smooth muscle))
- lmod2a (leiomodin 2 (cardiac) a)
- lmod2b (leiomodin 2 (cardiac) b)
- lmod3 (leiomodin 3 (fetal))
- mapk14a (mitogen-activated protein kinase 14a)
- mtor (mechanistic target of rapamycin kinase)
- mtpn (myotrophin)
- mxra5a (matrix-remodelling associated 5a)
- ncaldb (neurocalcin delta b)
- nck1b (NCK adaptor protein 1b)
- nsmfb (NMDA receptor synaptonuclear signaling and neuronal migration factor b)
- pard3ab (par-3 family cell polarity regulator alpha, b)
- pfn1 (profilin 1)
- pfn2b (profilin 2b)
- piezo1 (piezo type mechanosensitive ion channel component 1 (Er blood group))
- pik3ca (phosphatidylinositol-4,5-bisphosphate 3-kinase, catalytic subunit alpha)
- plxna3 (plexin A3)
- scin (scinderin)
- scinlb (scinderin like b)
- sema3d (sema domain, immunoglobulin domain (Ig), short basic domain, secreted, (semaphorin) 3D)
- shtn1 (shootin 1)
- si:ch211-176g13.8 (si:ch211-176g13.8)
- si:ch211-178n15.1 (si:ch211-178n15.1)
- si:ch211-203d1.3 (si:ch211-203d1.3)
- si:dkey-40c11.2 (si:dkey-40c11.2)
- slit3 (slit homolog 3 (Drosophila))
- smn1 (survival of motor neuron 1, telomeric)
- spast (spastin)
- sptb (spectrin, beta, erythrocytic)
- sptbn1 (spectrin, beta, non-erythrocytic 1)
- sptbn2 (spectrin, beta, non-erythrocytic 2)
- ssh1a (slingshot protein phosphatase 1a)
- ssh1b (slingshot protein phosphatase 1b)
- ssh2a (slingshot protein phosphatase 2a)
- ssh2b (slingshot protein phosphatase 2b)
- stat3 (signal transducer and activator of transcription 3 (acute-phase response factor))
- tmod1 (tropomodulin 1)
- tmod2 (tropomodulin 2)
- tncb (tenascin Cb)
- twf2b (twinfilin actin-binding protein 2b)
- vaspb (vasodilator stimulated phosphoprotein b)
- vill (villin-like)
- wasa (WASP actin nucleation promoting factor a)
- wnk3 (WNK lysine deficient protein kinase 3)
- wnt4 (wingless-type MMTV integration site family, member 4)
